Curated gene-disease associations, DisGeNET
Organism: Homo sapiens
Each line gives the genes, then the name.

SERPINA1 -> Panniculitis, Nodular Nonsuppurative
BRAF, CTNNB1 -> Papillary craniopharyngioma
MET -> Papillary renal cell carcinoma, familial
MET -> Papillary renal cell carcinoma, sporadic
CTSC -> Papillon-Lefevre Disease
PAX2 -> Papillorenal syndrome
TTPA, NIPBL, SRRM4 -> Paracousis
HLA-A, HLA-E -> Parakeratosis Variegata
PMP22, TBCD -> Paralysis, Spinal, Quadriplegic
CLMP -> Paralytic Ileus
SCN4A -> Paramyotonia Congenita (disorder)
SCN4A -> Paramyotonia Congenita Without Cold Paralysis
POMC -> Paraneoplastic Opsoclonus-Myoclonus Ataxia
EPO -> Paraneoplastic Syndromes
LIFR -> Paranoid delusion
SPG7 -> Paraplegia
SPG7 -> Paraplegia, Ataxic
SPG7 -> Paraplegia, Cerebral
SPG7 -> Paraplegia, Flaccid
SPG7 -> Paraplegia, Spinal
HLA-A, HLA-E -> Parapsoriasis
HLA-A, HLA-E -> Parapsoriasis en Plaques
SMAD7, SKIL -> Paraquat lung
TRPV4 -> Parastremmatic dwarfism
CDC73 -> Parathyroid Adenoma, Familial
CDC73 -> Parathyroid Gland Adenocarcinoma
MEN1, CDC73 -> Parathyroid Neoplasms
PLAT, BCHE -> Paresis
PMP22, INS -> Paresthesia
INS, PMP22 -> Paresthesia, Distal
MSX2 -> Parietal Foramina With Cleidocranial Dysplasia
FLI1 -> Paris-Trousseau Thrombocytopenia
PINK1 -> Parkinson Disease 6, Autosomal Recessive Early-Onset
SLC6A3 -> Parkinsonism-Dystonia, Infantile
FLCN -> Parotid oncocytoma
PNKD -> Paroxysmal Nonkinesigenic Dyskinesia 1
SLC2A1 -> Paroxysmal choreoathetosis
PRRT2, KCNA1 -> Paroxysmal kinesigenic choreoathetosis
PIGA, CD59, PIGT -> Paroxysmal nocturnal hemoglobinuria
PNKD, PRRT2, SLC2A1 -> Paroxysmal nonkinesigenic dyskinesia
